CCDC9B (Homo sapiens): relations recorded in MSigDB transcription factor motif sets

CCDC9B has its expression controlled by ESR1; ESRRA; ETS2; FOXF2; GTF3A; LEF1; NR1H3; TCF3; VSX1.